Organism: Mus musculus
Source: Gene Ontology annotations
Aspect: biological process
Evidence codes: IGI genetic interaction; IMP mutant phenotype

Genes annotated directly (11):
- Clptm1 (cleft lip and palate associated transmembrane protein 1): acts upstream of or within, IMP PMID:38942471
- Kcnq3 (potassium voltage-gated channel, subfamily Q, member 3): acts upstream of or within, IGI with Kcnq2 PMID:30382937
- Tsc2 (TSC complex subunit 2): involved in, IMP (occurs in somatosensory cortex) PMID:30679017
- Fmr1 (fragile X messenger ribonucleoprotein 1): involved in, IMP (occurs in somatosensory cortex) PMID:30679017
- Ptchd1 (patched domain containing 1): acts upstream of or within, IMP (occurs in dentate gyrus granule cell layer) PMID:29118110
- Atp1a3 (ATPase, Na+/K+ transporting, alpha 3 polypeptide): acts upstream of or within, IMP PMID:23652595
- Pvalb (parvalbumin): involved in, IMP (occurs in somatosensory cortex) PMID:30679017
- Cntnap2 (contactin associated protein-like 2): involved in, IMP (occurs in CA1 pyramidal cell layer) PMID:26511255; IMP (occurs in somatosensory cortex) PMID:30679017; IMP (part of action potential initiation; occurs in neuron; occurs in pyramidal neuron) PMID:31141683
- Gabrb3 (GABRB3, gamma-aminobutyric acid type A receptor subunit beta 3): acts upstream of or within, IMP PMID:29706582
- Mdga1 (MAM domain containing glycosylphosphatidylinositol anchor 1): acts upstream of or within, IMP (occurs in CA1 pyramidal cell; occurs in hippocampus) PMID:29281813
- Kcnq2 (potassium voltage-gated channel, subfamily Q, member 2): acts upstream of or within, IGI with Kcnq3 PMID:30382937

GO term: inhibitory chemical synaptic transmission
Synaptic transmission that results in an inhibitory postsynaptic potential.
Identifier: GO:0098977
Parent terms: is a chemical synaptic transmission
